Organism: Homo sapiens
Source: Orphanet rare diseases and associated genes

Associated genes (3):
- ATP6V0A2 (ATPase H+ transporting V0 subunit a2): disease-causing germline mutation(s) (loss of function), PMID:20301755 PMID:19321599 PMID:18157129
- ATP6V1A (ATPase H+ transporting V1 subunit A): disease-causing germline mutation(s), PMID:28065471
- ATP6V1E1 (ATPase H+ transporting V1 subunit E1): disease-causing germline mutation(s), PMID:28065471

Disease: Autosomal recessive cutis laxa type 2, classic type
Identifier: ORPHA:357074
Parent terms: is a Autosomal recessive cutis laxa type 2A
